Zfp423 (zinc finger protein 423)
Mus musculus, RegNetwork

Targets (6):
- Rarb (retinoic acid receptor, beta)
- Atxn1 (ataxin 1)
- Pparg (peroxisome proliferator activated receptor gamma)
- Hes5 (hes family bHLH transcription factor 5)
- Rara (retinoic acid receptor, alpha)
- Rxra (retinoid X receptor alpha)
